Organism: Homo sapiens
Source: miEAA, GO Annotations indirect mature

microRNAs (851):
hsa-miR-526b-3p hsa-miR-4671-3p hsa-miR-638 hsa-miR-4743-3p hsa-miR-3667-3p hsa-miR-7106-5p hsa-miR-4426 hsa-miR-4668-5p hsa-miR-548d-3p hsa-miR-301b-3p hsa-miR-3622b-3p hsa-miR-4444 hsa-let-7f-1-3p hsa-miR-4728-5p hsa-miR-3171 hsa-let-7a-5p hsa-miR-500a-3p hsa-miR-6083 hsa-miR-6832-3p hsa-miR-4685-5p hsa-miR-4799-5p hsa-miR-4768-3p hsa-miR-6849-3p hsa-miR-130b-3p hsa-miR-548ah-5p
hsa-miR-6769b-5p hsa-miR-300 hsa-miR-1827 hsa-miR-1910-5p hsa-miR-670-3p hsa-miR-6894-5p hsa-miR-548ae-3p hsa-miR-8073 hsa-miR-98-3p hsa-miR-4282 hsa-miR-6792-3p hsa-miR-4717-3p hsa-miR-619-5p hsa-miR-5189-5p hsa-miR-6807-5p hsa-miR-6826-3p hsa-miR-331-3p hsa-miR-646 hsa-miR-4479 hsa-miR-1244 hsa-miR-3675-3p hsa-miR-885-5p hsa-miR-5195-5p hsa-miR-876-3p hsa-miR-483-3p
hsa-miR-138-5p hsa-miR-4647 hsa-miR-515-3p hsa-miR-7110-3p hsa-miR-744-3p hsa-miR-5011-5p hsa-miR-142-3p hsa-let-7b-3p hsa-miR-6837-3p hsa-miR-6847-5p hsa-miR-5680 hsa-miR-484 hsa-miR-620 hsa-miR-4797-5p hsa-miR-155-5p hsa-miR-124-3p hsa-miR-3975 hsa-miR-141-5p hsa-miR-4524b-5p hsa-miR-296-5p hsa-miR-302d-5p hsa-miR-664a-3p hsa-miR-6884-3p hsa-miR-30e-5p hsa-miR-3132
hsa-miR-5699-3p hsa-miR-6808-5p hsa-miR-6499-3p hsa-miR-4749-5p hsa-miR-767-5p hsa-miR-383-3p hsa-miR-548f-5p hsa-miR-510-5p hsa-miR-555 hsa-miR-362-5p hsa-miR-329-3p hsa-miR-7158-3p hsa-miR-548s hsa-miR-30c-5p hsa-miR-6851-5p hsa-miR-2278 hsa-miR-520g-3p hsa-miR-17-3p hsa-miR-219a-1-3p hsa-miR-487a-3p hsa-miR-612 hsa-miR-382-5p hsa-miR-5196-3p hsa-miR-485-3p hsa-miR-194-5p
hsa-miR-150-5p hsa-miR-5589-3p hsa-miR-4652-5p hsa-miR-361-3p hsa-let-7a-3p hsa-miR-4775 hsa-miR-101-3p hsa-miR-508-5p hsa-miR-4666a-3p hsa-miR-658 hsa-miR-6738-5p hsa-miR-6874-5p hsa-miR-6732-3p hsa-miR-1-3p hsa-miR-6825-5p hsa-miR-3690 hsa-miR-6788-5p hsa-miR-4739 hsa-miR-561-5p hsa-miR-4305 hsa-miR-92a-3p hsa-miR-3940-5p hsa-miR-1185-2-3p hsa-miR-1246 hsa-miR-4704-3p
hsa-miR-6073 hsa-miR-302c-3p hsa-miR-6771-5p hsa-miR-450b-5p hsa-miR-1285-3p hsa-miR-4679 hsa-miR-4735-5p hsa-miR-6133 hsa-miR-6765-5p hsa-miR-6875-3p hsa-miR-4260 hsa-miR-218-5p hsa-miR-6732-5p hsa-miR-181c-5p hsa-miR-497-5p hsa-miR-887-5p hsa-miR-340-5p hsa-miR-21-5p hsa-miR-3065-5p hsa-miR-603 hsa-miR-371b-5p hsa-miR-19a-3p hsa-miR-381-3p hsa-miR-6799-5p hsa-miR-5699-5p
hsa-miR-4516 hsa-miR-10a-5p hsa-miR-650 hsa-miR-548ao-5p hsa-miR-92b-3p hsa-miR-939-5p hsa-miR-518d-5p hsa-miR-7162-3p hsa-miR-7856-5p hsa-miR-6845-5p hsa-miR-6883-5p hsa-miR-4422 hsa-miR-342-3p hsa-miR-188-5p hsa-miR-5692c hsa-miR-6811-3p hsa-miR-363-5p hsa-miR-1260b hsa-miR-3606-3p hsa-miR-7854-3p hsa-miR-6077 hsa-miR-367-3p hsa-miR-26a-5p hsa-miR-95-5p hsa-miR-621
hsa-miR-4742-5p hsa-miR-339-5p hsa-miR-522-3p hsa-miR-33b-3p hsa-miR-1251-3p hsa-miR-513b-5p hsa-miR-146b-3p hsa-miR-6827-3p hsa-miR-6165 hsa-miR-4496 hsa-miR-586 hsa-miR-221-5p hsa-miR-1587 hsa-miR-518a-5p hsa-miR-8065 hsa-miR-194-3p hsa-miR-3160-3p hsa-miR-1227-3p hsa-miR-6895-3p hsa-miR-6764-5p hsa-miR-3622a-3p hsa-miR-4772-3p hsa-miR-519b-5p hsa-miR-6795-3p hsa-miR-1321
hsa-miR-2116-3p hsa-miR-6838-5p hsa-miR-580-5p hsa-miR-26b-5p hsa-miR-6757-3p hsa-miR-302b-3p hsa-miR-6721-5p hsa-miR-4468 hsa-miR-4450 hsa-miR-195-5p hsa-miR-548aj-3p hsa-miR-3652 hsa-miR-28-3p hsa-miR-6747-3p hsa-miR-548ba hsa-miR-3658 hsa-miR-505-3p hsa-miR-103b hsa-miR-6740-3p hsa-miR-3668 hsa-miR-466 hsa-miR-107 hsa-miR-625-3p hsa-miR-4698 hsa-miR-6782-3p
hsa-miR-6800-3p hsa-miR-193b-3p hsa-miR-7852-3p hsa-let-7f-2-3p hsa-miR-4731-5p hsa-miR-4710 hsa-miR-6828-5p hsa-miR-326 hsa-miR-4290 hsa-miR-656-3p hsa-miR-548ah-3p hsa-miR-551b-5p hsa-miR-29c-3p hsa-miR-200c-3p hsa-miR-4781-3p hsa-miR-4475 hsa-miR-203b-3p hsa-miR-324-5p hsa-miR-3924 hsa-miR-5703 hsa-miR-26b-3p hsa-miR-186-3p hsa-miR-302b-5p hsa-miR-128-2-5p hsa-miR-605-5p
hsa-miR-3944-5p hsa-miR-125b-5p hsa-miR-3184-5p hsa-miR-6506-5p hsa-miR-19b-3p hsa-miR-766-3p hsa-miR-3927-3p hsa-miR-3689c hsa-miR-1272 hsa-miR-6785-5p hsa-miR-19b-1-5p hsa-miR-488-3p hsa-miR-4729 hsa-miR-517a-3p hsa-miR-4651 hsa-miR-4725-3p hsa-miR-485-5p hsa-miR-98-5p hsa-miR-942-5p hsa-miR-130a-3p hsa-miR-30d-5p hsa-miR-5688 hsa-miR-548aj-5p hsa-miR-548ag hsa-miR-6777-5p
hsa-miR-149-5p hsa-miR-6778-3p hsa-miR-6840-3p hsa-miR-5089-5p hsa-miR-376a-3p hsa-miR-302d-3p hsa-miR-215-5p hsa-miR-6787-5p hsa-miR-203a-3p hsa-miR-4700-5p hsa-miR-6507-5p hsa-miR-501-5p hsa-miR-6763-5p hsa-miR-6806-5p hsa-miR-2115-5p hsa-miR-3162-3p hsa-miR-1236-5p hsa-miR-30c-2-3p hsa-miR-4530 hsa-miR-548ax hsa-miR-106a-5p hsa-miR-502-3p hsa-miR-3922-5p hsa-miR-154-5p hsa-miR-7-2-3p
hsa-miR-191-5p hsa-miR-99a-5p hsa-miR-2276-5p hsa-miR-491-5p hsa-miR-6847-3p hsa-miR-1228-3p hsa-miR-518e-5p hsa-miR-140-5p hsa-miR-4641 hsa-miR-1252-3p hsa-miR-362-3p hsa-miR-519b-3p hsa-miR-766-5p hsa-miR-4786-3p hsa-miR-6866-5p hsa-miR-4284 hsa-miR-8485 hsa-miR-6752-5p hsa-miR-6892-5p hsa-miR-6889-5p hsa-miR-4756-3p hsa-miR-4691-5p hsa-miR-520c-5p hsa-miR-4659a-3p hsa-miR-629-3p
hsa-miR-454-3p hsa-miR-4670-3p hsa-miR-515-5p hsa-miR-7-1-3p hsa-miR-145-5p hsa-miR-186-5p hsa-miR-6878-5p hsa-miR-4793-3p hsa-miR-4733-5p hsa-miR-4261 hsa-miR-513a-3p hsa-miR-4635 hsa-miR-5004-3p hsa-miR-3609 hsa-miR-3188 hsa-miR-4747-5p hsa-miR-5196-5p hsa-miR-1908-5p hsa-miR-22-3p hsa-miR-4254 hsa-miR-500b-3p hsa-miR-3121-3p hsa-miR-33b-5p hsa-miR-4643 hsa-miR-222-3p
hsa-miR-629-5p hsa-miR-548ai hsa-miR-6783-3p hsa-miR-365a-3p hsa-miR-4434 hsa-miR-6127 hsa-miR-4487 hsa-miR-4789-3p hsa-miR-8063 hsa-miR-504-3p hsa-miR-204-5p hsa-miR-3144-5p hsa-miR-6823-5p hsa-miR-3666 hsa-miR-501-3p hsa-miR-374a-5p hsa-miR-5093 hsa-miR-518f-5p hsa-miR-1229-3p hsa-miR-449a hsa-miR-4765 hsa-miR-6130 hsa-miR-6780a-5p hsa-miR-7109-3p hsa-miR-4271
hsa-miR-450a-2-3p hsa-miR-221-3p hsa-miR-590-3p hsa-miR-3911 hsa-miR-1470 hsa-miR-216a-5p hsa-miR-181b-5p hsa-miR-6751-3p hsa-miR-3665 hsa-miR-1253 hsa-miR-5589-5p hsa-miR-3672 hsa-miR-6787-3p hsa-miR-548g-5p hsa-miR-6079 hsa-miR-335-5p hsa-miR-2467-5p hsa-miR-199b-5p hsa-miR-548h-3p hsa-miR-587 hsa-miR-1229-5p hsa-miR-4703-5p hsa-miR-1915-3p hsa-miR-582-3p hsa-miR-3689d
hsa-miR-4677-3p hsa-miR-4645-3p hsa-miR-4676-5p hsa-miR-657 hsa-miR-548j-3p hsa-miR-1343-5p hsa-miR-616-5p hsa-miR-29a-3p hsa-miR-4264 hsa-miR-4327 hsa-miR-1233-3p hsa-miR-1199-5p hsa-miR-424-5p hsa-miR-7155-5p hsa-miR-3688-3p hsa-miR-4325 hsa-miR-4777-5p hsa-miR-302c-5p hsa-miR-5586-3p hsa-miR-1277-5p hsa-miR-6842-5p hsa-miR-4709-3p hsa-miR-6776-3p hsa-miR-3175 hsa-miR-6866-3p
hsa-miR-1343-3p hsa-miR-6892-3p hsa-miR-18a-5p hsa-miR-4667-5p hsa-miR-519c-3p hsa-miR-1910-3p hsa-miR-7160-5p hsa-miR-548an hsa-miR-519c-5p hsa-miR-3613-3p hsa-miR-558 hsa-miR-6837-5p hsa-miR-142-5p hsa-miR-301a-3p hsa-miR-6771-3p hsa-miR-6791-3p hsa-miR-520a-3p hsa-miR-1302 hsa-miR-6860 hsa-miR-5692b hsa-miR-548q hsa-miR-338-3p hsa-miR-4538 hsa-miR-6512-3p hsa-miR-6748-5p
hsa-miR-6836-3p hsa-miR-3157-3p hsa-miR-520b-3p hsa-miR-377-3p hsa-miR-4510 hsa-miR-3194-5p hsa-miR-5692a hsa-miR-340-3p hsa-miR-421 hsa-miR-3122 hsa-miR-455-5p hsa-miR-3165 hsa-miR-93-5p hsa-miR-1976 hsa-miR-5193 hsa-miR-4474-5p hsa-miR-6779-5p hsa-miR-627-3p hsa-miR-15a-5p hsa-miR-4706 hsa-miR-548x-3p hsa-miR-5000-5p hsa-miR-125b-2-3p hsa-miR-4451 hsa-miR-637
hsa-miR-4483 hsa-miR-6780b-5p hsa-miR-4789-5p hsa-miR-4797-3p hsa-miR-6750-3p hsa-miR-137-3p hsa-miR-302e hsa-miR-663a hsa-miR-520h hsa-miR-373-5p hsa-miR-1290 hsa-miR-181d-5p hsa-miR-676-5p hsa-miR-23c hsa-miR-3195 hsa-miR-7843-3p hsa-miR-412-3p hsa-miR-7847-3p hsa-miR-5186 hsa-miR-6515-3p hsa-miR-6734-3p hsa-miR-449b-5p hsa-miR-24-3p hsa-miR-6129 hsa-miR-3611
hsa-miR-1539 hsa-miR-4295 hsa-miR-6734-5p hsa-miR-20b-5p hsa-miR-4323 hsa-miR-6831-5p hsa-miR-133b hsa-miR-661 hsa-miR-6783-5p hsa-miR-1227-5p hsa-miR-6873-5p hsa-miR-224-3p hsa-miR-562 hsa-miR-874-3p hsa-miR-23a-3p hsa-miR-9-5p hsa-miR-4269 hsa-miR-335-3p hsa-miR-4457 hsa-miR-6817-3p hsa-miR-499a-3p hsa-miR-125a-3p hsa-miR-6514-3p hsa-miR-136-5p hsa-miR-152-5p
hsa-miR-1304-5p hsa-miR-192-3p hsa-miR-34c-3p hsa-miR-6126 hsa-miR-500b-5p hsa-miR-665 hsa-miR-4533 hsa-miR-3682-5p hsa-miR-450a-1-3p hsa-miR-8076 hsa-miR-7846-3p hsa-miR-7154-3p hsa-miR-32-3p hsa-miR-1183 hsa-miR-32-5p hsa-miR-4693-5p hsa-miR-548e-5p hsa-miR-519e-5p hsa-miR-8086 hsa-miR-520g-5p hsa-miR-1185-1-3p hsa-miR-2113 hsa-miR-4674 hsa-miR-149-3p hsa-miR-3150a-3p
hsa-miR-758-3p hsa-miR-3662 hsa-miR-378a-5p hsa-miR-6861-5p hsa-miR-324-3p hsa-miR-3689a-3p hsa-miR-1273h-5p hsa-miR-1296-3p hsa-miR-4514 hsa-miR-520d-3p hsa-miR-548ac hsa-miR-153-5p hsa-miR-3191-3p hsa-miR-6880-5p hsa-miR-5702 hsa-miR-6873-3p hsa-miR-605-3p hsa-miR-148a-3p hsa-miR-3913-5p hsa-miR-3187-5p hsa-miR-4508 hsa-miR-519a-3p hsa-miR-3679-3p hsa-miR-361-5p hsa-miR-500a-5p
hsa-miR-6793-3p hsa-miR-6500-5p hsa-miR-532-3p hsa-miR-5009-3p hsa-miR-4536-5p hsa-miR-2054 hsa-miR-6857-5p hsa-miR-5194 hsa-miR-1225-3p hsa-miR-27b-3p hsa-miR-548bb-3p hsa-miR-3194-3p hsa-miR-4793-5p hsa-miR-4683 hsa-miR-1207-3p hsa-miR-3202 hsa-miR-520e-3p hsa-miR-4690-3p hsa-miR-8077 hsa-miR-206 hsa-miR-3941 hsa-miR-744-5p hsa-miR-6839-3p hsa-miR-15b-5p hsa-miR-6086
hsa-miR-193b-5p hsa-miR-6805-3p hsa-miR-1295b-3p hsa-miR-519a-5p hsa-miR-4719 hsa-miR-192-5p hsa-miR-6134 hsa-miR-504-5p hsa-miR-5572 hsa-miR-7977 hsa-miR-181a-5p hsa-miR-34a-5p hsa-miR-3907 hsa-miR-940 hsa-miR-4663 hsa-miR-6769a-5p hsa-miR-3689b-3p hsa-miR-1293 hsa-miR-128-3p hsa-miR-4786-5p hsa-miR-5700 hsa-miR-30a-5p hsa-miR-214-5p hsa-miR-506-5p hsa-miR-3135b
hsa-miR-133a-3p hsa-miR-199a-5p hsa-miR-4756-5p hsa-miR-127-5p hsa-miR-2392 hsa-miR-1277-3p hsa-miR-431-5p hsa-miR-29b-3p hsa-miR-7703 hsa-miR-4507 hsa-miR-7156-3p hsa-miR-526a-5p hsa-miR-6887-3p hsa-miR-4695-5p hsa-miR-3613-5p hsa-miR-4537 hsa-let-7e-5p hsa-miR-3926 hsa-miR-3617-5p hsa-miR-873-5p hsa-miR-6814-5p hsa-miR-570-5p hsa-miR-146a-5p hsa-miR-6864-3p hsa-miR-3929
hsa-miR-939-3p hsa-miR-450a-5p hsa-miR-1247-3p hsa-miR-4659b-3p hsa-miR-197-5p hsa-miR-376b-3p hsa-miR-6818-3p hsa-miR-4493 hsa-miR-548aw hsa-miR-3620-5p hsa-miR-876-5p hsa-miR-4750-3p hsa-miR-154-3p hsa-miR-1270 hsa-miR-548c-3p hsa-miR-23b-3p hsa-miR-877-3p hsa-miR-2355-5p hsa-miR-6735-3p hsa-miR-765 hsa-miR-652-3p hsa-miR-3185 hsa-miR-573 hsa-miR-641 hsa-miR-4735-3p
hsa-miR-4453 hsa-miR-653-5p hsa-miR-6516-5p hsa-miR-3616-5p hsa-miR-5685 hsa-miR-5682 hsa-miR-130a-5p hsa-miR-323a-5p hsa-miR-519e-3p hsa-miR-552-3p hsa-miR-5582-3p hsa-miR-6715b-5p hsa-miR-4722-5p hsa-miR-3167 hsa-miR-4724-5p hsa-miR-4753-5p hsa-miR-614 hsa-miR-106a-3p hsa-miR-17-5p hsa-miR-6871-3p hsa-let-7b-5p hsa-miR-5691 hsa-miR-512-3p hsa-miR-6749-3p hsa-miR-375-3p
hsa-miR-7113-5p hsa-miR-1266-3p hsa-miR-593-3p hsa-miR-3646 hsa-miR-622 hsa-miR-25-3p hsa-miR-3934-5p hsa-miR-330-5p hsa-miR-106b-5p hsa-miR-4529-5p hsa-miR-4713-5p hsa-miR-4652-3p hsa-miR-6511a-5p hsa-miR-523-5p hsa-miR-372-3p hsa-miR-18a-3p hsa-miR-4524a-5p hsa-miR-19a-5p hsa-miR-125a-5p hsa-miR-575 hsa-miR-4692 hsa-miR-1306-5p hsa-miR-129-5p hsa-miR-520a-5p hsa-miR-3074-5p
hsa-miR-126-3p hsa-miR-449c-3p hsa-miR-6884-5p hsa-miR-423-5p hsa-miR-2467-3p hsa-miR-4257 hsa-miR-6766-5p hsa-miR-2277-5p hsa-miR-7855-5p hsa-miR-539-3p hsa-miR-3692-3p hsa-miR-20a-5p hsa-miR-4725-5p hsa-miR-100-5p hsa-miR-548at-5p hsa-miR-503-5p hsa-miR-543 hsa-miR-363-3p hsa-miR-93-3p hsa-miR-190a-3p hsa-miR-6513-5p hsa-miR-155-3p hsa-miR-3942-5p hsa-miR-520c-3p hsa-miR-3121-5p
hsa-miR-30c-1-3p hsa-miR-4662b hsa-miR-4478 hsa-miR-4633-3p hsa-miR-522-5p hsa-miR-5010-3p hsa-miR-132-3p hsa-miR-548aq-3p hsa-miR-4469 hsa-miR-6720-5p hsa-miR-16-5p hsa-miR-338-5p hsa-miR-5003-3p hsa-miR-1250-3p hsa-miR-455-3p hsa-miR-769-5p hsa-miR-608 hsa-miR-6758-3p hsa-miR-374b-5p hsa-miR-1914-3p hsa-miR-122-5p hsa-miR-6765-3p hsa-miR-3612 hsa-miR-877-5p hsa-miR-6756-5p
hsa-miR-6762-5p hsa-miR-6754-3p hsa-miR-4303 hsa-miR-302a-3p hsa-let-7c-5p hsa-miR-4715-3p hsa-miR-552-5p hsa-miR-30b-5p hsa-miR-6810-5p hsa-miR-7850-5p hsa-miR-1292-3p hsa-miR-10b-3p hsa-miR-4649-3p hsa-miR-4701-5p hsa-miR-6858-3p hsa-miR-7110-5p hsa-miR-423-3p hsa-miR-6768-3p hsa-miR-4430 hsa-miR-7108-3p hsa-miR-548x-5p hsa-miR-7152-5p hsa-miR-527 hsa-miR-4421 hsa-miR-34a-3p
hsa-miR-377-5p hsa-miR-4293 hsa-miR-6829-3p hsa-miR-495-3p hsa-miR-3065-3p hsa-miR-4511 hsa-miR-3650 hsa-miR-6893-5p hsa-miR-8089 hsa-miR-642a-5p hsa-miR-4298 hsa-miR-6867-3p hsa-miR-10b-5p hsa-miR-5580-3p hsa-miR-128-1-5p hsa-miR-4684-5p hsa-miR-7515 hsa-miR-18b-5p hsa-miR-1179 hsa-miR-3074-3p hsa-miR-144-3p hsa-miR-3190-5p hsa-miR-3152-5p hsa-miR-5708 hsa-miR-7848-3p
hsa-miR-545-3p hsa-miR-217-5p hsa-miR-373-3p hsa-miR-548am-3p hsa-miR-3659 hsa-miR-615-3p hsa-miR-103a-3p hsa-miR-6746-5p hsa-miR-6760-5p hsa-miR-513c-3p hsa-miR-519d-3p hsa-miR-4258 hsa-miR-499b-3p hsa-miR-6745 hsa-miR-4524b-3p hsa-miR-9500 hsa-miR-5590-3p hsa-miR-548z hsa-miR-4667-3p hsa-miR-6870-3p hsa-miR-223-3p hsa-miR-30b-3p hsa-miR-4484 hsa-miR-7159-5p hsa-miR-1468-3p
hsa-miR-3133

microRNA set: negative regulation of I-kappaB kinase/NF-kappaB signaling (GO:0043124)
